Gene set: hepatic vascular disease
Species: Homo sapiens
Database: Harmonizome dataset DISEASES Text-mining Gene-Disease Association Evidence Scores
Description: A vascular disease that is located_in the liver. (Human Disease Ontology, DOID_272)
Set type: disease
Association: gene-disease associations from automated text-mining of biomedical literature
Measurement: association by text-mining

Genes (273):
F2 ALB F5 PIGA EVL SST NOS3 AFP PROS1 GOT1 GOT2 ALPG ALPP ALPL EDN1 JAK2 SERPINC1 GCG UTS2 PKHD1 REN MTHFR GGT1 F3 F8
THPO EDNRA AVP HMOX1 PLAT MSN UTS2R RAB3D UTP4 F7 INS NOSIP VWF EDNRB TGFB1 GGT2P PGF MLX SLC22A20P NPR1 GUCY2C TNF BMPR2 LBP FN1
TIMP1 FBL CNR1 PLG CD79A NOS1 HIVEP1 RPL36 VEGFA FBLL1 MUCL1 HBA2 CCN2 BCHE PCDHA10 SAA1 PRKCSH RELT HBA1 PCNA APEH APLNR NOSTRIN PPP1R12A PTPRE
KLF2 GAST CD59 ACE MARS1 IFNA1 IL6 LIN9 ERAS ACER3 IL31RA ROCK2 F12 AKT1 COL14A1 CAV1 IGLV1-36 CD4 ARRB2 GALNT14 ITPA PTGS2 THBD CRP C8B
CD34 NOS2 APOH DECR1 ANGPT1 HAVCR2 KNG1 PTGS1 SOD2 LCOR HINT1 CAT CD55 POLL GNAQ TPMT TIMP2 SLC50A1 NPPA ABCB4 MPL ATP6V0C JMJD6 CLEC3A CALCA
TBXAS1 CLEC2B RPAP3 PIGY BLOC1S3 MMP9 PRMT1 PPP1R14A SERPIND1 PDE5A CLEC10A CPB2 ACVRL1 APLN AQP1 TRA2B TYK2 NLRP6 ASGR2 PRB3 CD163 AASS MAOA CACNA1B ASGR1
HSP90AA1 ATP8B1 IL1B FTL FTH1 PGA3 PGA4 GPANK1 IGF1 CTH GJA4 SETD2 NDUFS7 LECT2 CD1C ABCB11 HFE PTGIR MMP2 CP SEPTIN7 SERPINA1 DDAH2 ATP12A ATP4A
OS9 GPX5 EPHB4 NT5E C1QTNF12 GPX4 LRCH4 TBX22 CFTR LARS1 RXFP1 NPY SLC40A1 STPG1 ENTPD5 EFNB2 GPX1 MYLK3 HRH2 ADM PDE9A F13A1 IFT122 FBXO2 CNR2
WT1 WRAP73 KRT3 GRHL1 ENTPD1 SORD HP HPR PNMA2 BCS1L FGD1 SERPINA7 STMN2 BCL2L1 HCCS FIP1L1 VIM PHF12 RERE SELL BLVRB ITGA4 BAX MIRLET7C MON1A
C5 ZNF77 VKORC1 SLC25A20 PRDM2 CYS1 SETD1A IL7R CDIPT WIPF2 OR10K1 CASP3 TFPI CLCN5 MTA1 AGL LEP S1PR2 CYP2E1 GPR135 ABHD5 PDGFRA NR1H4 A1BG XDH
VASH1 ARRB1 SRCIN1 WRNIP1 IFNGR1 CHRFAM7A NPPC XPR1 FDPS TUBGCP4 PLA2G4A IL2RA GSTA3 ARG1 SEMA3A GSTA2 PTP4A1 GSTA4 MEOX2 ADAMTS13 GSTA1 ARHGEF7 KRT18
